Organism: Homo sapiens
Source: ChEA3 tissue library, skin
Content: genes co-expressed with the factor in samples of this tissue

Co-expressed genes (300):
RP11-307A17.2, KIF6, SPIB, OLA1P3, IL12RB1, ANKLE1, F2RL3, C5AR2, FRRS1L, CTCFL, NIBAN3, SLC14A2, IYD, HCAR1, C8orf34, CFAP97D1, RP5-1000K24.2, TMEM213, HAMP, ST8SIA5, AP006285.1, AP006285.2, CCDC30, EFCAB12, PTCHD1,
ZNF382, LY9, KLB, ZNF385C, PDE6A, STMND1, ZNF713, CTD-2521M24.4, NPFFR1, AC110926.4, SSTR2, RP1L1, NCMAP, PPP5D1P, BTNL9, KCTD19, TOGARAM2, PKD1L2, STRC, TCF23, CDC20B, MORN3, CLNK, MYT1L, LILRA2,
KIR3DX1, YWHAQP5, FAM227A, KCNA7, TMEM266, C2orf81, AC156455.2, RP11-586D19.1, SAG, CFAP74, FCAR, PLEKHD1, CTD-2554C21.2, ATP1A4, SLC11A1, CFAP92, C2orf92, CRX, SLC28A2, GALR1, C4BPB, SIGLEC8, TRIM73, ZNF557, ADGRD2,
MYCBPAP, SLC47A1, RP11-169L17.3, MEFV, TPTE2P2, LAIR1, SCIMP, ANXA13, MDS2, SLC1A6, LHFPL5, VSIG1, PDCD6IPP2, PDE4C, ZBTB8B, SLC19A3, MRPS17P1, MCF2L2, BCL2L15, AGBL4, SYT17, POLN, SLC26A8, RP11-153M7.3, RPS6P20,
AK9, C12orf60, ONECUT3, NPAP1, PDZD7, NWD1, CATSPERG, RP11-226E21.4, IZUMO2, RP11-646I6.3, KCNE1, ACSM2A, HSD17B13, MAS1, AP4S1, SFXN2, TMEM116, C12orf76, TMEM78, RP11-566K19.12, DRC8, AC016712.1, MOBP, NUGGC, ZNF774,
WDR31, SVOP, CDH17, ZNF785, PTGES3L, SIDT1, SRARP, HYAL4, SLC52A1, NLRP12, RHOH, ZNF383, SGSM1, GRM7, CYP3A43, CA5A, TMC2, RP11-809N15.3, CEACAM22P, TMEM105, SCN3B, CYP1A2, BEND2, SCN11A, RP11-484L7.2,
CYP17A1, LRRC74B, KCNG4, ASB18, A1BG, DGKB, MRLN, LILRA6, KLRK1, FAM47E, XKR9, CHRNA7, CAPS, TASL, SERPINA10, COL28A1, KLHL6, ARL11, LAT2, LILRB1, RP11-270M14.1, CTRC, ZNF674, DAND5, CABP4,
LGSN, CATIP, ZNF345, IZUMO1, RP11-624J6.2, SV2C, LRRC36, CTB-134H23.3, RPS6KA5, OR13I1P, TERB1, PSPN, ACBD7, RP11-124D2.7, RHEX, AARD, ZNF556, CTC-281F24.3, RP11-77H9.1, ABHD1, SLC13A5, RAD51D, RP11-44F14.1, PCDHGA8, RP11-15G8.1,
RP11-583F2.1, OR51E2, SPATA6L, AK7, C1orf167, CDH7, ZNF169, USHBP1, GABRG3, ZBTB25, ZIM3, GPR82, WNT9B, HRH4, SULT2A1, SNX29P2, TLR10, SLC2A5, GOLGA6L22, ZNF19, OR7E94P, CHST6, PYHIN1, CCDC198, ZBP1,
ANGPT4, MBD5, SIGLEC15, NOX5, ZNF969P, ZFP14, RP11-229P13.2, ZNF506, UGT1A1, DACT3, RHBG, DFFB, LASP1NB, CD33, CEP112, RDH16, TMEM130, TTC16, WBP2NL, SYT5, FAM221A, ANKRD62, TVP23C, LINC03042, FBXO24,
PNLIPRP1, SLC24A4, LINC02898, ADAM29, CHGB, RP11-483G21.3, AGXT, AKAP5, ACSM2B, ABHD18, ATF7IP2, FAM186A, MAPT, ATP6V0D2, AP3B2, ABCC6, CHRM5, GRM6, HERC2P5, CCDC62, ODAD1, SLA2, MSANTD1, HERC2P8, HSPE1P10,
RNF125, RP11-153I24.5, CFAP221, C5AR1, ZNF154, EYS, SYNPO2L, TSLIG3C, THAP6, LA16C-431H6.6, RPS6KL1, RASGRP3, ZKSCAN3, IL10, GNRHR2, CTD-2542C24.2, ANKRD30B, CHRNB4, EFCAB3, EXD1, TNFSF14, ZNF554, TAF1L, TRMT10B, CD300LG

Transcription factor: ESR2 (estrogen receptor 2)
